# Hypopigmented skin patches on arms

Organism: Homo sapiens
Source: Human Phenotype Ontology gene annotations

Genes with this phenotype in their diseases (1):
- ACP5 (acid phosphatase 5, tartrate resistant): Spondyloenchondrodysplasia with immune dysregulation (OMIM:607944)

Identifier: HP:0007526
Synonyms: Hypopigmented upper extremeity skin patches; Patchy loss of skin color on arms; Patchy loss of skin colour on arms
Parent terms: is a Hypopigmented skin patches
